Organism: Pseudomonas aeruginosa PAO1
Source: Gene Ontology annotations
Aspect: molecular function
Evidence codes: IBA biological aspect of ancestor; IEA electronic annotation; ISS sequence or structural similarity

Genes annotated directly (1):
- rmlA: enables, IEA; IBA; ISS PMID:11065359

GO term: glucose-1-phosphate thymidylyltransferase activity
Catalysis of the reaction: alpha-D-glucose 1-phosphate + dTTP = diphosphate + dTDP-glucose.
Identifier: GO:0008879
Parent terms: is a nucleotidyltransferase activity
